# hydrolase activity, acting on glycosyl bonds

Organism: Bos taurus
Source: Gene Ontology annotations
Aspect: molecular function
Evidence codes: IBA biological aspect of ancestor; IEA electronic annotation; ISS sequence or structural similarity

Catalysis of the hydrolysis of any glycosyl bond.

Genes annotated directly (2):
- CLN5 (CLN5 intracellular trafficking protein): enables, IBA
- MACROD1 (mono-ADP ribosylhydrolase 1): enables, ISS

Genes annotated directly: enables, IEA (18):
LOC112446693, LOC281287, MACROD2, MANEAL, LYSB, LOC101907622, CD38, LYZL6, NEIL1, MUTYH, MANEA, HPSE2, LOC781146, HPSE, E1BG16, BST1, LYZ2, CTBS

Further genes annotated to more specific terms (111):
- MBD4 (methyl-CpG binding domain 4, DNA glycosylase)
- AMY2B (amylase, alpha 2B (pancreatic))
- OVGP1 (oviductal glycoprotein 1)
- EDEM3 (ER degradation enhancing alpha-mannosidase like protein 3)
- EDEM1 (ER degradation enhancing alpha-mannosidase like protein 1)
- MGAM (maltase-glucoamylase)
- MAN1B1 (mannosidase alpha class 1B member 1)
- LOC100336900 (mannosidase, alpha, class 1B, member 1)
- GUSB (glucuronidase beta)
- HEXA (hexosaminidase subunit alpha)
- LCTL (lactase like)
- GALC (galactosylceramidase)
- GBA2 (glucosylceramidase beta 2)
- IDUA (alpha-L-iduronidase)
- NEU3 (neuraminidase 3)
- LOC532207 (epididymis-specific alpha-mannosidase-like)
- MANBA (mannosidase beta)
- PGGHG (protein-glucosylgalactosylhydroxylysine glucosidase)
- LOC509761 (hyaluronidase PH-20)
- LOC132342133 (2'-deoxynucleoside 5'-phosphate N-hydrolase 1-like)
- OGA (O-GlcNAcase)
- LOC781835 (epididymis-specific alpha-mannosidase)
- ADPRHL1 (ADP-ribosylhydrolase like 1)
- OARD1 (O-acyl-ADP-ribose deacylase 1)
- MAN2A2 (mannosidase alpha class 2A member 2)
- LOC613282 (beta-galactosidase-1-like protein 2)
- NEIL2 (nei like DNA glycosylase 2)
- LYZ3 (lysozyme 3)
- MAN1A1 (mannosidase alpha class 1A member 1)
- LYZL4 (lysozyme like 4)
- ENGASE (endo-beta-N-acetylglucosaminidase)
- FUCA1 (alpha-L-fucosidase 1)
- EDEM2 (ER degradation enhancing alpha-mannosidase like protein 2)
- TREH (trehalase)
- AGL (amylo-alpha-1, 6-glucosidase, 4-alpha-glucanotransferase)
- LALBA (lactalbumin alpha)
- MPG (N-methylpurine DNA glycosylase)
- GLA (galactosidase alpha)
- FUCA2 (alpha-L-fucosidase 2)
- NAGLU (N-acetyl-alpha-glucosaminidase)
- SMUG1 (single-strand-selective monofunctional uracil-DNA glycosylase 1)
- KL (klotho)
- MAN1C1 (mannosidase alpha class 1C member 1)
- PARG (poly(ADP-ribose) glycohydrolase)
- GLB1L3 (galactosidase beta 1 like 3)
- MAN2C1 (mannosidase alpha class 2C member 1)
- OTOGL (otogelin like)
- OTOG (otogelin)
- GNE (glucosamine (UDP-N-acetyl)-2-epimerase/N-acetylmannosamine kinase)
- HYAL3 (hyaluronidase 3)
- GBA3 (glucosylceramidase beta 3)
- SIRAL1 (SIR2 antiphage like 1)
- LOC100138271 (oviduct-specific glycoprotein-like)
- LOC786974 (beta-hexosaminidase subunit beta)
- GLB1 (galactosidase beta 1)
- NAGA (alpha-N-acetylgalactosaminidase)
- GANAB (glucosidase II alpha subunit)
- F1MVE6
- SPACA3 (sperm acrosome associated 3)
- TDG (thymine DNA glycosylase)
- LYG2 (lysozyme g2)
- MAN2B1 (mannosidase alpha class 2B member 1)
- CEMIP (cell migration inducing hyaluronidase 1)
- HYAL2 (hyaluronidase 2)
- MAN2A1 (mannosidase alpha class 2A member 1)
- OGG1 (8-oxoguanine DNA glycosylase)
- GLB1L (galactosidase beta 1 like)
- PCNA (proliferating cell nuclear antigen)
- NTHL1 (nth like DNA glycosylase 1)
- NEU1 (neuraminidase 1)
- GLB1L2 (galactosidase beta 1 like 2)
- QNG1 (Q-nucleotide N-glycosylase 1)
- HEXB (hexosaminidase subunit beta)
- NAGPA (N-acetylglucosamine-1-phosphodiester alpha-N-acetylglucosaminidase)
- LYZ (lysozyme)
- NEU4 (neuraminidase 4)
- NEU2 (neuraminidase 2)
- HYAL4 (hyaluronidase 4)
- SPACA5 (sperm acrosome associated 5)
- LOC539383 (alpha-amylase 2B)
- LYZ1
- GBE1 (1,4-alpha-glucan branching enzyme 1)
- LOC101904377 (beta-glucuronidase-like)
- SARM1 (sterile alpha and TIR motif containing 1)
- MOGS (mannosyl-oligosaccharide glucosidase)
- LOC528518 (epididymis-specific alpha-mannosidase-like)
- DNPH1 (2'-deoxynucleoside 5'-phosphate N-hydrolase 1)
- ABHD10 (abhydrolase domain containing 10, depalmitoylase)
- HEXD (hexosaminidase D)
- GBA1 (glucosylceramidase beta 1)
- SI (sucrase-isomaltase)
- CEMIP2 (cell migration inducing hyaluronidase 2)
- CHIA (chitinase acidic)
- SPAM1 (sperm adhesion molecule 1)
- GAA (alpha glucosidase)
- E1BBU8
- GANC (glucosidase alpha, neutral C)
- ADPRS (ADP-ribosylserine hydrolase)
- LYZL1 (lysozyme-like 1)
- UNG (uracil DNA glycosylase)
- MAN1A2 (mannosidase alpha class 1A member 2)
- LOC523503 (epididymis-specific alpha-mannosidase)
- HYAL1 (hyaluronidase 1)
- LCT (lactase)
- NEIL3 (nei like DNA glycosylase 3)
- KLB (klotho beta)
- DCTD (dCMP deaminase)
- GM2A (ganglioside GM2 activator)
- ADPRH (ADP-ribosylarginine hydrolase)
- LOC107132586 (epididymis-specific alpha-mannosidase-like)
- LOC781349 (lysozyme (renal amyloidosis))

Identifier: GO:0016798
Synonyms: glycosidase activity
Parent terms: is a hydrolase activity
Child terms with annotated genes: hydrolase activity, hydrolyzing O-glycosyl compounds (103); hydrolase activity, hydrolyzing N-glycosyl compounds (28)
